Sarda chiliensis: curated Gene Ontology annotations
Source: UniProt-GOA
Evidence codes: ISS sequence or structural similarity

mitochondrial inner membrane (cellular component, GO:0005743)
- mt-cyb (Cytochrome b): located in, ISS

sarcoplasm (cellular component, GO:0016528)
- mb (Myoglobin): located in, ISS

nitrite reductase activity (molecular function, GO:0098809)
- mb: enables, ISS

oxygen carrier activity (molecular function, GO:0005344)
- mb: enables, ISS

peroxidase activity (molecular function, GO:0004601)
- mb: enables, ISS

removal of superoxide radicals (biological process, GO:0019430)
- mb: involved in, ISS
